Organism: Homo sapiens
Source: ChEA3 tissue library, upper GI
Content: genes co-expressed with the factor in samples of this tissue

Co-expressed genes (300):
ERC2, RPS16P8, LL0XNC01-116E7.1, AP000350.6, CCBE1, XXBAC-B444P24.10, SOX4, NR4A3, FNDC9, ECEL1P2, SCRT1, CPNE8, NEUROD4, APBA1, NNAT, AC008753.3, HRH3, PTPN20, OLFM1, SEPTIN6, TMEM179, CHRNA7, PHOX2A, DLGAP2, STMN1,
GPR22, CASQ1, KLHDC2, FGF13, DDX25, C8orf44, PSME3IP1, PSD2, CRMP1, BNC2, MTCYBP28, PCDHA11, KCNQ5, CCDC28A, AARS2, BEX1, INA, ZNF536, COX6B1, TMEM59L, RP11-44D5.1, CADM1, DNALI1, DLX5, STXBP1,
RP11-1264N5.1, PDZD9, PCSK1N, STMN2, RAMP1, CRLF2, SCG5, ALDH5A1, HCN2, CDK5R2, H2BW2, AC104634.3, DSCAM, SDHAF4, CIRBP, AFAP1, CTTNBP2, GAP43, HMX2, AC241377.1, TAC1, ADAMDEC1, RNF20, RPL21P127, SLC5A7,
RELL2, JAKMIP2, OTUD6A, PCDHA7, NRBF2, ALDOAP1, SCN3A, ZNF112, TRIM60, GUCY1A1, RAB6B, SNPH, SNAP91, ZNF260, CGA, TEX21P, RP11-178C3.6, NBEA, TM6SF2, AC007040.11, ZFP30, KCTD16, MAP6, BEX2, ZIK1,
CAMK2N1, HDAC2, LSAMP, PCGF2, LINGO2, GPR62, FTLP2, DCX, DLL3, LAT2, KALRN, IRF2, CHRNA3, AC244489.1, DCAF12L2, TAS2R64P, SDS, SEC14L1, VAMP2, NLGN1, LAGE3P1, CCR10, PRPH, ANK2, MAPRE2,
AF186192.5, USP7, NPIPA8, DYM, RPL12P28, BLACE, TRAM1L1, KCNIP1, XYLB, RP3-403A15.5, RPS8P3, FOXRED1, MTMR7, SEMA4F, ANKRD13B, RP11-651P23.2, FAM8A1, LONRF2, DOCK10, CHMP2B, YEATS4, PABPC1L, SNRPCP10, CACNB3, AC005752.10,
TCAF1, FRG2C, LYSMD1, BUB3, PIK3CA, RP11-169K16.8, MT3, SNRPCP11, BEX5, ARG2, CTD-2108O9.4, KB-1907C4.2, RPL23AP52, PTPN21, LRRFIP2, RP11-175B9.3, SLC8A1, RPS11P1, CLIP3, AC009237.11, RPL7, PALD1, RAC1P2, MARCKSL1, ZDBF2,
TUBB2B, RP11-708L7.9, RNASEK-C17orf49, F12, RPS12P24, CAND2, DUSP26, OR7E126P, XRRA1, RIIAD1, CACNA1B, ZNF826P, RP11-452N17.1, KIF1A, PPIAP23, CLCN4, RP11-261B23.2, RP11-373E16.1, PCBP4, SERBP1P6, AC005154.8, ZNF735, SLU7, DCDC2C, ZNF418,
DPYSL2, USPL1, ELAVL3, TMSB10P1, ZNF704, BCLAF1P2, TUBB3P1, AP000936.1, STMN4, MTCL3, CD22, MFSD1P1, ZNF443, GNB3, H2AZP4, PLEKHM3, RP1-140J1.4, PNOC, RPL21P39, SOBP, DEPDC7, DNAJC12, PHOX2B, RP1-13D10.3, MAGED4B,
RP11-561N12.6, GSTT2, TRPV1, MAPT, NOP10, ARHGAP42, RP11-126D17.1, GAGE12E, DECR2, SERTAD4, CTD-2248H3.1, RAB28P3, JAKMIP1, RP11-267J23.4, GSTA4, PLPPR5, RP11-567O18.1, NR4A2, RP4-791K14.2, TCEA1P4, ALK, UCHL1, RP1-308E4.1, DUSP8, SCAMP5,
CRHBP, ELAVL4, NPAP1P2, UBE2NL, SRSF10P1, RAB28P2, RP4-803A2.1, C18orf54, RPS18P12, ELAVL2, GPBAR1, LRFN2, SLC6A5, PAIP1, LAMTOR3, TLE2, ISYNA1, THPO, CCDC188, RP11-697E2.9, OR10V3P, ZMYM5, FLJ42102, UNKL, SETP6,
LINGO1, MTND1P9, CCDC158, AC006386.1, AC012005.1, CTC-498M16.3, ATL1, MEIS3, GET1, HSDL1, SEMA6D, ZFPM2, PRORSD1P, UXT, IFIT5, RP11-367G18.2, LINGO3, RPL37A, RPS3, SLC25A11, GNG3, GPN3, TMC3, PIP4P2, RNASEK

Transcription factor: EBF3 (EBF transcription factor 3)
